# ubiquitin-modified histone reader activity

Organism: Canis lupus familiaris
Source: Gene Ontology annotations
Aspect: molecular function
Evidence codes: IBA biological aspect of ancestor; IEA electronic annotation

A histone reader that recognizes a histone bearing a ubiquinated lysine residue.

Genes annotated directly (1):
- UIMC1 (ubiquitin interaction motif containing 1): enables, IBA; IEA

Genes annotated directly: enables, IEA (5):
JARID2 RNF169 TP53BP1 USP15 DNAJC2

Identifier: GO:0061649
Synonyms: ubiquitin modification-dependent histone binding
Parent terms: is a ubiquitin-modified protein reader activity; is a histone reader activity
